Unresponsive To Tactile Stimuli MP:0001491
Mus musculus, Enrichr library MGI Mammalian Phenotype Level 4 2024

Set type: genes associated with a phenotype
Resource: http://www.informatics.jax.org/

Genes (70):
- Bcl7a (B cell CLL/lymphoma 7A)
- Bicdl1 (BICD family like cargo adaptor 1)
- Trib1 (tribbles pseudokinase 1)
- Map1b (microtubule-associated protein 1B)
- Ryr1 (ryanodine receptor 1, skeletal muscle)
- Klf7 (Kruppel-like transcription factor 7 (ubiquitous))
- Fbxl16 (F-box and leucine-rich repeat protein 16)
- Bbox1 (gamma-butyrobetaine hydroxylase 1)
- Cacna1s (calcium channel, voltage-dependent, L type, alpha 1S subunit)
- Fam13b (family with sequence similarity 13, member B)
- Atp1a2 (ATPase, Na+/K+ transporting, alpha 2 polypeptide)
- Acat2 (acetyl-Coenzyme A acetyltransferase 2)
- Ap4e1 (adaptor-related protein complex AP-4, epsilon 1)
- Hmga1 (high mobility group AT-hook 1)
- Nbea (neurobeachin)
- Tmem132e (transmembrane protein 132E)
- Dst (dystonin)
- Slc7a7 (solute carrier family 7 (cationic amino acid transporter, y+ system), member 7)
- Stmn2 (stathmin-like 2)
- Axin2 (axin 2)
- Fgf3 (fibroblast growth factor 3)
- Snap25 (synaptosomal-associated protein 25)
- Vps37d (vacuolar protein sorting 37D)
- Mapk6 (mitogen-activated protein kinase 6)
- Pptc7 (PTC7 protein phosphatase homolog)
- Tfeb (transcription factor EB)
- Cdk5 (cyclin dependent kinase 5)
- Nr1d1 (nuclear receptor subfamily 1, group D, member 1)
- Tmem132a (transmembrane protein 132A)
- Dlg2 (discs large MAGUK scaffold protein 2)
- Smdt1 (single-pass membrane protein with aspartate rich tail 1)
- Foxj3 (forkhead box J3)
- Memo1 (mediator of cell motility 1)
- Patl1 (protein associated with topoisomerase II homolog 1 (yeast))
- Ublcp1 (ubiquitin-like domain containing CTD phosphatase 1)
- Sox10 (SRY (sex determining region Y)-box 10)
- Exoc6 (exocyst complex component 6)
- Gramd1b (GRAM domain containing 1B)
- Abca1 (ATP-binding cassette, sub-family A member 1)
- Arhgap33 (Rho GTPase activating protein 33)
- Slc17a7 (solute carrier family 17 (sodium-dependent inorganic phosphate cotransporter), member 7)
- Nrg1 (neuregulin 1)
- Phgdh (3-phosphoglycerate dehydrogenase)
- Kif1a (kinesin family member 1A)
- Myog (myogenin)
- Ccnt2 (cyclin T2)
- Musk (muscle, skeletal, receptor tyrosine kinase)
- Ckap4 (cytoskeleton-associated protein 4)
- Usf3 (upstream transcription factor family member 3)
- Smarcad1 (SNF2 related chromatin remodeling ATPase with DExD box 1)
- Zfp148 (zinc finger protein 148)
- Kif5a (kinesin family member 5A)
- Rnf38 (ring finger protein 38)
- Kif1b (kinesin family member 1B)
- Cox5b (cytochrome c oxidase subunit 5B)
- Orai1 (ORAI calcium release-activated calcium modulator 1)
- Vps4a (vacuolar protein sorting 4A)
- Xpot (exportin, tRNA (nuclear export receptor for tRNAs))
- Stac3 (SH3 and cysteine rich domain 3)
- Fmc1 (formation of mitochondrial complex V assembly factor 1)
- Npas3 (neuronal PAS domain protein 3)
- Ntrk1 (neurotrophic tyrosine kinase, receptor, type 1)
- Nxn (nucleoredoxin)
- Dbn1 (drebrin 1)
- Erbb3 (erb-b2 receptor tyrosine kinase 3)
- Gyg1 (glycogenin 1)
- Fmnl3 (formin-like 3)
- Hdac2 (histone deacetylase 2)
- Ctdspl2 (CTD small phosphatase like 2)
- Psen1 (presenilin 1)
